Organism: Homo sapiens
Source: Harmonizome dataset CCLE Cell Line Gene Expression Profiles
Set type: cell line
Association: gene-cell line associations by differential expression of gene across cell lines
Measurement: gene expression by microarray

High expression (154):
SLC34A2, ACOXL, CLDN12, LDLR, CAPN2, ATP6V1C2, DNAH2, TPRN, XDH, CACNA1G, ZNF143, TRIP6, SGPP2, DTX2, SQSTM1, UTP25, TOR1AIP2, ADGRF5, TMEM192, ZC3H12A, BCL9L, HDGF, AMT, NR3C2, ABCA7,
TBL1X, FAM20A, FBXO28, CPD, TMBIM4, SBNO2, VIPR1, ADAM8, HMGB3, STRIP2, SLC50A1, RNF39, CTNNB1, TNFRSF10C, MAP4K4, SLC43A3, DHRS7, SHISAL1, LCN2, CXCL6, NPC2, AFG2B, C1QTNF12, LTAP1, IQGAP3,
PHC2, LOC100507642, PDZK1IP1, LPIN1, SOAT1, CSF2RA, UBAP1, CD274, PADI4, TPCN1, PTGES, CARS2, DESI2, TICAM1, ZNF561, TFB2M, SLC39A1, SFTPB, SECTM1, SLC16A9, MST1L, EPHX4, MPZL1, HHATL, BAG3,
BRI3, S100A14, RNPEP, CXCL2, RC3H1, SLC39A8, LOC100129034, ACAD8, LRG1, PRODH, LENG9, MKLN1, ESYT2, ACO1, TXNDC17, MTA2, PHETA2, SETD7, PTGS2, VEGFA, FBP1, C1orf116, RRP15, ZNF783, GLB1L3,
NLRP12, MUC5B, GPX4, FUCA1, CASP4, SACK1E, FAM89B, ANO1, ACOX2, SLC6A14, PAFAH2, SQOR, MLKL, TGFB2, ABCA12, MGST1, TOR1AIP1, MTMR1, SOD2, NTHL1, CATSPERB, ASH1L, CRB3, RCHY1, AHCYL2,
EXOC8, LINC00342, EEF1AKMT3, UTS2, RILP, DENND11, PLAUR, ABL2, PLD6, GOLT1A, CHST15, LY6G5C, TMEM179B, CDH11, PPTC7, TYMP, S100A9, TNFRSF10B, C6orf47, URGCP, RSL1D1, SAV1, INTS5, OSBPL5, NAT1,
RBMS2, PF4, IPO9, KRTCAP3

Low expression (178):
SMAP1, SLC7A5, LOC152225, ZNF275, RARS2, C3orf85, LOC100128751, USP47, TNRC6A, SIRT5, HDAC2, CECR2, ASCC3, KRT9, LOC100506082, STX2, FERD3L, ACTR2, SPATA33, FSD1L, NLRP10, PIK3R6, PANK2, SLC36A1, MAP6,
LOC284661, MCHR2, HOXC8, SLC17A4, POU4F3, HSPB2, PSG1, SNX22, PPP4C, TXNDC16, CPT1A, OLIG2, LCMT1, PCDHGA11, SNRPB2, HAAO, ANKRD34A, NXNL1, ZNF563, LOC100506354, CNPY4, MICAL1, NEBL, SANBR, RGS9BP,
TMEM230, CSPG4, DNASE2B, PCDHGA10, RFX2, TAS2R41, LOC643923, DGUOK, CEP290, TCP11L1, ASB5, XXYLT1, TMEM74B, AAK1, KLHDC7A, FABP7, CLEC12A, MAG, KRT23, CYP46A1, KIF19, TMEM100, GNAI3, IGF2-AS, ZNF81,
CRMP1, TRAV16, OFD1, HTRA2, MARCHF10, ZNF846, TSSK1B, BEX3, TRAV30, LINC00312, PCDH12, ZBTB16, USP39, AK8, TUBB3, COL23A1, GUSBP5, MOV10L1, SMR3B, TGM7, LOC400958, SEL1L, MAP7D3, OLIG1, NTRK1,
CST2, TRBV25-1, COLEC12, MAGEB4, RAPGEFL1, JPH4, RWDD1, MPZ, WFIKKN2, NAALADL1, MANEA, DUSP11, VANGL2, PCMT1, LOC100288123, WSCD2, SCN8A, RBBP6, FILIP1, DUSP15, UGP2, HOXA11-AS, LOC643201, KRTAP7-1, PRDM2,
LOC285768, DCHS1, COX6B2, EML6, CEP162, TMEM131, LINC00473, TUBA1A, ERN2, MARCKS, ARID5B, MAGEB1, VPS8, PGM5, VTA1, KCTD15, AKAP6, IQCF3, TRAV5, INKA1, TCF24, NCK2, ZNF100, GJC2, DZIP3,
SHC2, ZNF160, ORC3, GPR26, SMIM11, SKIDA1, RNF32, HEY1, APBA1, LOC100507277, LOC100506929, RGS18, EMC8, WDR54, ICOS, FAM133A, KCNQ1DN, RAB36, LRRC4B, CARMIL2, LRRC2, LOC283693, KCNJ6, TGOLN2, APMAP,
MMP20, SSX3, INSC

Gene set: SNU324
cell line derived from pancreas (Cancer Cell Line Encyclopedia)
